Organism: Homo sapiens
Source: Enrichr library lncHUB lncRNA Co-Expression
Set type: genes whose expression correlates most with the named gene across public RNA-seq samples
Resource: https://amp.pharm.mssm.edu/lnchub/

Genes (100):
AKAIN1, APLP1, ARC, ATP1A3, B3GNT4, BEGAIN, BEX1, BSCL2, CACNA2D3, CAMK2N2, CAMK4, CBARP, CCR10, CDK5R2, CELF3, CELF4, CFAP61, CHGA, CHGB, CHRNA3, CHRNB2, CHRNB4, CHST7, CPLX2, CYB561,
DBH, DDC, DGKK, DIABLO, DISP2, DLK1, DRD2, DUSP26, DYNC1I1, EGR4, FAIM2, FAM163A, FAM163B, GCH1, GNG4, HAND2, HCN1, HNRNPUL2-BSCL2, HTATSF1, INA, JAKMIP1, KCNG4, KCNQ2, L1CAM, LIN7B,
MAB21L1, MARCHF11, MRAP2, NAP1L5, NDUFB8, NSG2, NTRK1, OPRM1, P2RX6, PAK3, PARD6A, PCBP3, PHOX2A, PHOX2B, PRLHR, PSD, PTPRN, RAB3C, RET, RIMBP2, SCG2, SCG5, SCN3B, SEZ6L2, SHF,
SKOR1, SLC10A4, SLC18A1, SLC24A2, SLC35D3, SLC6A2, SPOCK3, ST8SIA3, STMN2, STRA6, SYP, SYT4, TAGLN3, TBX20, TCEAL6, TCEAL7, TERF2IP, TH, TLX2, TMEM179, TMOD1, TPBGL, TSTD2, VWA5B2, YPEL4

Gene set: ZNF25-DT
